Organism: Mus musculus
Source: TFLink, small- and large-scale evidence

Targets (7):
- Ccnd2 (cyclin D2)
- Anxa8 (annexin A8)
- Gadd45a (growth arrest and DNA-damage-inducible 45 alpha)
- Bcl2l11 (BCL2 like 11)
- Ppargc1a (peroxisome proliferative activated receptor, gamma, coactivator 1 alpha)
- Ccnd1 (cyclin D1)
- Rbl2 (RB transcriptional corepressor like 2)

Transcription factor: Foxo4 (forkhead box O4)
